Transcription factor: ZSCAN21 (zinc finger and SCAN domain containing 21)
Species: Homo sapiens
Database: ChEA3 tissue library, lymphatic
Content: genes co-expressed with the factor in samples of this tissue

Co-expressed genes (300):
MRPL9, ZSCAN9, IST1, MRFAP1L1, LMAN2L, ELP5, TTC31, ZNF691, TOR1A, AC002398.9, GPKOW, NRM, HARS2, SURF2, OXSM, UPRT, FAM32A, PDE6D, PCIF1, PSMC3, CASP9, PPCDC, SHLD3, PSMD10, ZBTB9,
TSG101, JAGN1, NGDN, CD58, IDH3B, PTPN7, SLC61A1, RPA2, LIN37, RP4-756H11.5, PSMB1, POLE3, UBIAD1, PMS2P5, TSEN15, TES, COMMD8, COMMD5, FKBPL, NELFE, FBXW9, CDPF1, GEMIN8, TADA1, RNF4,
WDR83OS, DHPS, POLR2J4, METTL23, RP11-234B24.6, IL2RG, ALG2, CYB561D2, EDC3, TINF2, MARS2, WDR54, NPRL2, GPR68, FAM169A, NDUFS8, ATP23, RP11-500M8.7, AAR2, FYTTD1, ZSCAN26, CCDC28A, LCMT1, ZNF597, MYL12A,
B9D2, THEM5, BNIP1, CNOT8, TRIM21, NXT1, TMEM216, SNAPIN, TSPYL4, ZNF16, SMIM29, UBB, LDAH, SMIM12, PSMC5, DAZAP2, EIF2B1, ZC3H11B, PIM2, PEF1, DUSP12, REEP5, CD300C, OSTC, PPP1CA,
ZNF830, ATP5F1EP2, CDK2AP2, EXOSC1, MTMR8, MRPL58, OSBPL3, PET117, YWHAZ, TIMM23, TRMT61B, CNOT9, C3orf18, UBE3B, NOP16, HACL1, TXK, SLC35A4, KARS1, PPP2R5D, PSME2P2, LPXN, CHAC2, ZNF354A, DAXX,
ORMDL2, CLP1, ACP1, GPR108, ACOT8, RP11-196I18.3, C14orf119, MRPL13, STK26, CAPG, POLR2G, CIAO1, RABIF, CKLF-CMTM1, UQCC4, ZHX1-C8orf76, ID2, EIPR1, POP7, DRG2, MSL3B, PMS2P4, PARS2, SLC35D1, RORC,
DUSP10, CTD-3138B18.4, R3HCC1, CISD2, AAGAB, DCAF11, GOT2P3, HTATSF1, EXOSC10, TOMM20P2, KRT86, KRT81, ACTBP1, TFIP11, EEF1A1P14, SLC25A5P1, PLEKHN1, FIBP, RP11-295B17.6, SNRNP27, TBCB, NUDT16L1, STN1, UBLCP1, IFNL1,
CS, ZSCAN16, UBE2D3, PCID2, CD40LG, ALKBH1, GNPDA2, RNF34, SH2D1B, CNBP, TMIGD2, PUF60, PSME2, SAXO6, MLX, HSPE1-MOB4, GGT1, PSMA1, RP11-420H19.3, PPP2R3C, EMC4, MRPS36P1, SDF2, RAC2, ACTG1P11,
ACTG1P2, GOLGA7, KBTBD4, OSM, CASTOR1, CASP6, PCMT1, NCR3, TMEM218, VPS72, CLIC1, STAP1, ARL6IP5, PPIA, DCTPP1, YJU2, TMEM186, FAM120B, RFC2, TNFSF11, FDXACB1, NCR1, SELPLG, TSNAX, CDADC1,
GEMIN7, RP11-217O12.1, EEF1AKMT1, PDCD2L, AP000350.10, TEX30, PSMC2, SFR1, MYD88, PSMA3, RP4-742C19.12, APOO, AC068533.7, EXOSC3P1, GIT2, SPDYE21, BIN2, MRPL18, IDH3G, RP11-64K7.1, RBPJ, ZNF547, MTND4P35, ISY1, EMBP1,
TNFSF14, AC013264.1, ZFP36L1, ATG13, POGLUT2, MTERF3, CHMP2A, TMEM242, RPL12P44, RTN4IP1, SLC25A35, C1orf174, CD52, KBTBD3, SPCS2P4, STK17B, AAAS, SPIN2B, AHSA1, POLR1F, ABT1, RP11-109L13.1, MCRS1, PIGV, FTSJ1,
COPS3, CDK7, ANP32E, CGRRF1, AC107982.4, ISOC1, HARS1, ATF7IP2, LEKR1, HAX1, ESYT1, MED30, CDC42, BTF3L4P2, FARS2, SNRPEP2, TSR2, TRGV7, ZNF287, DRG1, DYNLT3, FCER1G, APTX, AC093838.4, MPV17
